# BL1821 (IRF3)

Organism: Homo sapiens
Source: Harmonizome dataset NURSA Protein Complexes
Set type: protein complex
Association: protein-protein complex associations by identification of protein in complex recovered using IP-MS
Measurement: protein complex by immuno-precipitation followed by mass spectrometry

Genes (66):
- GPALPP1 (GPALPP motifs containing 1)
- HSPA8 (heat shock protein family A (Hsp70) member 8)
- TUBB4B (tubulin beta 4B class IVb)
- LYZ (lysozyme)
- PLIN3 (perilipin 3)
- HSP90AB1 (heat shock protein 90 alpha family class B member 1)
- EIF4A2 (eukaryotic translation initiation factor 4A2)
- TRIP13 (thyroid hormone receptor interactor 13)
- TUBB (tubulin beta class I)
- KIF11 (kinesin family member 11)
- EEF1G (eukaryotic translation elongation factor 1 gamma)
- PRSS55 (serine protease 55)
- HSPA6 (heat shock protein family A (Hsp70) member 6)
- CCT8 (chaperonin containing TCP1 subunit 8)
- AHNAK2 (AHNAK nucleoprotein 2)
- RPLP0 (ribosomal protein lateral stalk subunit P0)
- VIM (vimentin)
- HOOK2 (hook microtubule tethering protein 2)
- HSPA1B (heat shock protein family A (Hsp70) member 1B)
- TUBB6 (tubulin beta 6 class V)
- HSP90AA1 (heat shock protein 90 alpha family class A member 1)
- HSPB1 (heat shock protein family B (small) member 1)
- KIF18A (kinesin family member 18A)
- C4B (complement C4B (Chido/Rodgers blood group))
- MCMBP (minichromosome maintenance complex binding protein)
- HSPA1L (heat shock protein family A (Hsp70) member 1 like)
- PCBP1 (poly(rC) binding protein 1)
- EIF5B (eukaryotic translation initiation factor 5B)
- CNOT1 (CCR4-NOT transcription complex subunit 1)
- PCMTD1 (protein-L-isoaspartate (D-aspartate) O-methyltransferase domain containing 1)
- YWHAG (tyrosine 3-monooxygenase/tryptophan 5-monooxygenase activation protein gamma)
- SNX29 (sorting nexin 29)
- HNRNPU (heterogeneous nuclear ribonucleoprotein U)
- CCT3 (chaperonin containing TCP1 subunit 3)
- ZG16B (zymogen granule protein 16B)
- CCT2 (chaperonin containing TCP1 subunit 2)
- TBC1D32 (TBC1 domain family member 32)
- ARHGEF2 (Rho/Rac guanine nucleotide exchange factor 2)
- CUL2 (cullin 2)
- ZNF449 (zinc finger protein 449)
- GAPDH (glyceraldehyde-3-phosphate dehydrogenase)
- EEF1A2 (eukaryotic translation elongation factor 1 alpha 2)
- ACTG2 (actin gamma 2, smooth muscle)
- SQSTM1 (sequestosome 1)
- LARS1 (leucyl-tRNA synthetase 1)
- CNNM3 (cyclin and CBS domain divalent metal cation transport mediator 3)
- IQGAP1 (IQ motif containing GTPase activating protein 1)
- KIF23 (kinesin family member 23)
- PCMT1 (protein-L-isoaspartate (D-aspartate) O-methyltransferase)
- PCBP2 (poly(rC) binding protein 2)
- CCT5 (chaperonin containing TCP1 subunit 5)
- DCD (dermcidin)
- TUBB2A (tubulin beta 2A class IIa)
- PCBP3 (poly(rC) binding protein 3)
- ACTG1 (actin gamma 1)
- TRIM21 (tripartite motif containing 21)
- HSPA2 (heat shock protein family A (Hsp70) member 2)
- CLINT1 (clathrin interactor 1)
- EEF1A1 (eukaryotic translation elongation factor 1 alpha 1)
- UBQLN4 (ubiquilin 4)
- TUBA3E (tubulin alpha 3e)
- HNRNPK (heterogeneous nuclear ribonucleoprotein K)
- TRIP11 (thyroid hormone receptor interactor 11)
- HSPA5 (heat shock protein family A (Hsp70) member 5)
- CCT6A (chaperonin containing TCP1 subunit 6A)
- TUBA1C (tubulin alpha 1c)
